Organism: Homo sapiens
Source: Harmonizome dataset Reactome Pathways 2024
Set type: pathway
Association: protein-pathway associations from curated pathways
Measurement: association by literature curation

Genes (63):
GFRA2 SPTA1 SPTBN2 CACNA1S SPTBN5 GDNF FYN SPTBN4 COL4A4 ST8SIA4 NCAM1 COL9A3 COL4A1 SOS1 MAPK1 ST8SIA2 COL4A2 GFRA1 COL5A1 CACNB4 NRAS CACNA1C COL6A6 CACNA1G CACNA1H
SPTAN1 FGFR1 COL6A3 CREB1 COL3A1 COL5A2 SRC PTK2 AGRN CACNA1I SPTBN1 HRAS COL9A1 COL9A2 NCAN CACNB1 CACNB3 ARTN COL2A1 PRNP GFRA4 COL4A3 COL6A2 COL6A5 COL4A5
SPTB COL6A1 PTPRA GRB2 COL5A3 NRTN KRAS CNTN2 RPS6KA5 CACNA1D PSPN MAPK3 CACNB2

Gene list: NCAM signaling for neurite out-growth
Link: https://reactome.org/PathwayBrowser/#/R-HSA-375165
